Organism: Schizosaccharomyces pombe
Source: Gene Ontology annotations
Aspect: cellular component
Evidence codes: IBA biological aspect of ancestor; IDA direct assay; IEA electronic annotation; ISM sequence model; NAS non-traceable author statement

Genes annotated directly (31):
- hht3 (histone H3 h3.3): is active in, IDA PMID:31468675
- orc2 (origin recognition complex subunit Orc2): is active in, IBA
- rst2 (DNA-binding transcription factor, glucose starvation sensing, Rst2): is active in, IDA (coincident with SO:0001859) PMID:28934464
- hht1 (histone H3 h3.1): is active in, IDA PMID:31468675
- las1 (rixosome complex/ Las1 complex endonuclease Las1): is active in, IDA PMID:21385875
- mcl1 (DNA polymerase alpha accessory factor Mcl1): is active in, IDA (existence overlaps mitotic S phase) PMID:38285941
- hos2 (class 1 histone deacetylase Hos2): is active in, IDA (coincident with ctr4) PMID:27538348
- set3 (putative histone H3 lysine methyltransferase Set3): is active in, IDA (coincident with atl1) PMID:27538348; IDA (coincident with adh4) PMID:27538348; IDA (coincident with clr4) PMID:27538348; IDA (coincident with rik1) PMID:27538348; 1 more
- shf1 (histone H2B-K119 ubiquitin ligase complex (HULC) subunit Shf1): located in, NAS PMID:17363370
- crb3 (rixosome complex WD repeat subunit Crb3): is active in, IDA PMID:21385875
- atf1 (Atf-CREB family transcription factor Atf1): is active in, IDA (coincident with SO:0001843) PMID:28934464; IDA (coincident with SO:0001859) PMID:28934464
- spt2 (histone H3-H4 chaperone Spt2): is active in, ISM
- pku70 (Ku domain protein Pku70): is active in, IDA (coincident with SO:0000101) PMID:23084836
- nup85 (nucleoporin Nup85): is active in, IDA (coincident with SO:0000286) PMID:25798942
- rhp6 (ubiquitin-conjugating enzyme E2 2): located in, NAS PMID:17363370
- ago1 (argonaute): located in, NAS PMID:14704433
- fft3 (protein Fft3): is active in, IDA (coincident with SO:0000286) PMID:25798942; IDA (coincident with SO:0001267) PMID:25798942; IDA (coincident with SO:0001268) PMID:25798942; IDA (coincident with SO:0001272) PMID:25798942; 1 more
- epe1 (Jmjc domain-containing protein Epe1): is active in, IDA PMID:16762840; IDA PMID:17449867; IDA (coincident with swi6) PMID:17948055; IDA (coincident with SO:0001798) PMID:29214404; 1 more
- hht2 (histone H3 h3.2): is active in, IDA PMID:31468675
- brl1 (histone H2B-K119 ubiquitin ligase complex (HULC) subunit, ubiquitin-protein ligase E3 Brl1): located in, NAS PMID:17363370
- tas3 (RITS complex subunit 3): located in, NAS PMID:14704433
- php2 (CCAAT-binding factor complex subunit Php2): is active in, IDA (coincident with SO:0001843) PMID:28934464; IDA (coincident with SO:0001859) PMID:28934464
- mcm2 (MCM DNA helicase complex subunit Mcm2): is active in, IDA (existence overlaps mitotic S phase) PMID:38285941
- hus5 (small ubiquitin-like modifier-conjugating enzyme Hus5): is active in, IDA PMID:16168376
- brl2 (histone H2B-K119 ubiquitin ligase complex (HULC) subunit, ubiquitin-protein ligase E3 Brl2): located in, NAS PMID:17363370
- man1 (LEM domain-containing protein Man1): is active in, IDA (coincident with SO:0000286) PMID:25798942
- cnd2 (condensin complex non-SMC subunit Cnd2): is active in, IDA (coincident with SO:0001272) PMID:25798942
- chp1: located in, NAS PMID:14704433
- ipi1 (rRNA processing protein Ipi1): is active in, IDA PMID:21385875
- swi6: is active in, IDA (coincident with SO:0000577) PMID:11069763; IDA (coincident with SO:0000624) PMID:11069763; IDA (coincident with SO:0000624) PMID:26438724; IDA (coincident with SO:0001789) PMID:26438724; 1 more | located in, IEA
- rix1 (ribosome biogenesis protein Rix1): is active in, IDA PMID:21385875

Complexes and other annotated entities (2):
- Histone H2B ubiquitin ligase complex: located in, NAS PMID:17363370
- RITS transcriptional silencing complex: located in, NAS PMID:14704433

Further genes annotated to more specific terms (69):
- bir1 (survivin Bir1)
- brc1 (BRCT domain protein Brc1)
- cbp1 (ARS-binding protein Cbp1)
- chp2
- cid12 (poly(A) polymerase Cid12)
- clr1 (SHREC complex intermodule linker subunit Clr1)
- clr2 (SHREC complex subunit Clr2)
- clr3 (class 2 histone deacetylase Clr3)
- clr4 (histone lysine H3-K9 methyltransferase (Suv39) Clr4)
- cul4 (CLRC complex subunit, cullin 4)
- cut4 (anaphase-promoting complex platform subcomplex scaffold subunit Apc1)
- cut9 (anaphase-promoting complex TPR lobe subcomplex subunit Cut9/Apc6)
- cwf10 (GTPase Cwf10)
- dcr1 (dicer)
- dsh1 (protein dsh1)
- erh1 (protein erh1)
- ers1 (RNA-silencing factor Ers1)
- gcn5 (SAGA complex histone acetyltransferase catalytic subunit Gcn5)
- grc3 (polynucleotide kinase Grc3)
- hrk1 (haspin-like kinase Hrk1)
- hrr1 (helicase Hrr1)
- hst2 (histone deacetylase, Sirtuin family, NAD-dependent Hst2)
- hst4 (histone deacetylase, Sirtuin family, NAD-dependent Hst4)
- hta1 (histone H2A alpha)
- hta2 (histone H2A beta)
- iss1 (fip1-like pre-mRNA polyadenylation factor)
- lem2 (LEM domain nuclear inner membrane protein Heh1/Lem2)
- lid2 (Lid2 complex histone demethylase subunit Lid2)
- lsd1 (histone demethylase SWIRM1)
- lsd2 (histone demethylase SWIRM2)
- mis4 (adherin Mis4)
- mit1 (SHREC complex ATP-dependent chromatin remodeller Mit1)
- mmi1 (YTH family RNA-binding protein Mmi1)
- mms19 (TFIIH regulator Mms19)
- moc3 (DNA-binding transcription factor Moc3)
- mst1 (histone acetyltransferase, KAT5 family Mst1)
- mtl1 (exosome RNA helicase subunit Mtl1)
- nse4 (non-structural maintenance of chromosome element 4)
- obr1 (NAD(P)H dehydrogenase (quinone))
- pds5 (sister chromatid cohesion factor Pds5)
- pfh1 (DNA repair and recombination protein)
- phf1 (PHD finger domain-containing protein Phf1)
- phf2 (Lsd1/2 complex PHD finger domain-containing protein Phf2)
- php3 (CCAAT-binding factor complex subunit Php3)
- php5 (CCAAT-binding factor complex histone fold subunit Php5)
- psc3 (mitotic cohesin complex non-SMC subunit Psc3)
- pst1 (Clr6 I prime and Rpd3L histone deacetylase complex subunit Pst1)
- rad21 (mitotic cohesin complex non-SMC subunit Rad21)
- raf1 (CLRC ubiquitin ligase complex WD repeat subunit Raf1/Dos1)
- raf2 (CLRC ubiquitin ligase complex subunit Raf2)
- rbx1 (SCF ubiquitin ligase complex subunit Rbx1)
- rdp1 (RNA-directed RNA polymerase (RDRC) Rdp1)
- reb1 (RNA polymerase I transcription termination factor/ RNA polymerase II transcription factor Reb1)
- rec8 (meiotic cohesin complex kleisin subunit Rec8)
- red1 (protein Red1)
- rik1 (CLRC ubiquitin ligase complex WD repeat protein Rik1)
- rpb2 (DNA-directed RNA polymerase II subunit Rpb2)
- rrp6 (exosome 3'-5' exoribonuclease subunit Rrp6)
- sfr1 (DNA recombination mediator Sfr1)
- sgo1 (shugoshin Sgo1)
- sgo2 (shugoshin Sgo2)
- sir2 (histone deacetylase, Sirtuin family, NAD-dependent Sir2)
- slx8 (SUMO-targeted ubiquitin-protein ligase E3 Slx8)
- spt6 (transcription elongation factor Spt6)
- spt7 (SAGA complex bromodomain subunit Spt7)
- stc1 (CLRC complex-Argonaute linker protein Stc1)
- swi1 (replication fork protection complex subunit Swi1)
- swi2 (DNA recombination mediator Swi2)
- swi5 (protein Swi5)

GO term: heterochromatin
A compact and highly condensed form of chromatin that is refractory to transcription.
Identifier: GO:0000792
Synonyms: transcriptionally inactive chromatin; transcriptionally silent chromatin
Parent terms: is a chromatin
Child terms with annotated genes: pericentric heterochromatin (62); RITS complex (3); mating-type region heterochromatin (43); rDNA heterochromatin (19); subtelomeric heterochromatin (26); heterochromatin island (15)
